Compound: phenylpyruvic acid
Species: Homo sapiens
Database: DSigDB
Evidence: text mining of abstracts

Genes named with it (3):
- LDHA (lactate dehydrogenase A): PMID 19774350, 19774350, 24249102, 23949992, 22752168
- NDUFA5 (NADH:ubiquinone oxidoreductase subunit A5): PMID 24292439, 24249102, 21672638, 22798354, 24835098
- PAH (phenylalanine hydroxylase): PMID 20151197, 19946178, 20050871, 22477023, 24409310
